Kinase: RIPK3 (receptor interacting serine/threonine kinase 3)
Species: Homo sapiens
Database: KEA3, GTEx.coexp library
Content: genes co-expressed with the kinase across GTEx samples

Co-expressed genes (300):
ACAP1, ADAM8, ADGRE2, ADGRG3, AGTRAP, ALOX5, ALOX5AP, ALPK1, AOAH, AP5B1, APBB1IP, APOBEC3A, APOBR, ARHGAP25, ARHGAP27, ARHGAP30, ARHGAP45, ARHGAP9, ARHGDIB, ARL11, ARMC7, ARPC1B, ARPC3, ARPC4, ARRB2,
ATG16L2, B3GNT8, B9D2, BIN2, BST1, C14orf93, C16orf54, C19orf38, C1orf162, C5AR2, CARD16, CARD6, CARD8-AS1, CASP1, CASP10, CASP4, CASP5, CASP8, CCNDBP1, CCR1, CD300C, CD300LF, CD33, CD53, CDA,
CDC42SE1, CEACAM21, CEACAM3, CEACAM4, CFP, CIDEB, CKLF, CLEC4A, CLEC4E, CLIC1, CLN3, CMTM7, CORO1A, COTL1, CPPED1, CR1, CSF2RA, CSF2RB, CSF3R, CST7, CTSS, CXCR1, CXorf38, CYB561D2, CYBA,
CYBC1, CYTH4, DDX60L, DEF6, DENND1C, DOK1, DOK3, DPEP2, EFHD2, ELF4, EMB, EVI2B, FAM157A, FCER1G, FCGR1BP, FCGR2A, FERMT3, FES, FFAR2, FGD3, FGR, FKBP15, FMNL1, FPR1, FPR2,
FRAT1, FRAT2, FUT7, GAPT, GIMAP2, GMFG, GMIP, GPR132, GPR141, GPR160, GPR65, GPSM3, GRAP2, GRK6, H3-3A, HAUS4, HBB, HCG27, HCK, HCLS1, HK3, HLA-B, HLA-C, HPSE, HRH2,
ICAM3, IFITM2, IFNGR2, IGFLR1, IGSF6, IKZF1, IL10RB, IL17RA, IL18RAP, IMPDH1, IRAK4, ITGAM, ITGAX, ITGB2, ITGB2-AS1, JAK3, JAML, KCNE3, LAPTM5, LILRA1, LILRA2, LILRA5, LILRA6, LILRB2, LILRB3,
LIMD2, LIMK2, LINC00528, LINC00937, LINC02285, LINC02908, LITAF, LPAR2, LRRC25, LSP1, LST1, LYN, MAPK14, MCTP2, MEFV, MFNG, MILR1, MLKL, MPPE1, MSL3, MXD3, MYD88, MYO1F, NADK, NAIP,
NBEAL2, NCF1, NCF1B, NCF1C, NCF2, NCF4, NCF4-AS1, NFAM1, NFE2, NLRC4, NLRP12, NMI, NUMB, OSCAR, OSTF1, P2RY13, PARVG, PEAK3, PELATON, PGD, PGS1, PIK3CD, PIK3CD-AS1, PIK3CG, PIK3R5,
PLBD1, PPCDC, PPM1M, PPP4C, PRAM1, PRKCD, PRR13, PSMB8, PSMB8-AS1, PSTPIP1, PTAFR, PTPN6, PYCARD, PYGL, QTGAL, RAB8A, RAC2, RARA-AS1, RASGRP4, RFXANK, RGL4, RGS19, RHOG, RIN3, RNASE6,
RNASEK, RNASEL, RNASET2, RNF135, RNF149, RPS6KA1, S100A11, S100Z, S1PR4, SASH3, SCML4, SECTM1, SELPLG, SENCR, SH3BGRL3, SHKBP1, SIGLEC14, SIGLEC5, SIGLEC7, SIGLEC9, SIRPB1, SIRPB2, SLA, SLC12A9, SLC9A8,
SMAP2, SNX20, SOWAHD, SP110, SPI1, ST20, ST8SIA4, STK17B, STK38, STX10, STX11, STX3, STXBP2, SYK, TAGLN2, TALDO1, TBC1D10C, TBXAS1, TEPSIN, THEMIS2, TIPE2, TKT, TLR1, TLR5, TLR6,
TLR8, TMEM150B, TNFRSF10C, TNFSF13B, TNFSF8, TOR4A, TRADD, TRAF3IP3, TREML2, TREML3P, TRIM21, TRIM25, TSPO, TYROBP, UNC13D, UNC93B1, VASP, VAV1, VIM-AS1, VSIR, WAS, XPO6, ZDHHC12, ZDHHC18, ZNF467
